GO term: succinate-semialdehyde dehydrogenase binding
Species: Homo sapiens
Database: Gene Ontology annotations
Description: Binding to succinate-semialdehyde dehydrogenase.
Identifier: GO:0032145
Synonyms: succinic semialdehyde dehydrogenase binding
Parent terms: is a enzyme binding
Aspect: molecular function
Evidence codes: ISS sequence or structural similarity

Genes annotated directly (1):
- ABAT (4-aminobutyrate aminotransferase): enables, ISS
